Organism: Danio rerio
Source: FishEnrichr library GO Biological Process GeneRIF
Set type: genes linked to the term through PubMed papers that mention both

Genes (11):
mmp15b lbx2 galr1a tbx5a fgf24 mmp15a shox pax9 tbx5b rnf2 pax1b

Set: embryonic pectoral fin morphogenesis (GO:0035118)
